Organism: Xenopus tropicalis
Source: Gene Ontology annotations
Aspect: biological process
Evidence codes: IBA biological aspect of ancestor; ISS sequence or structural similarity

Genes annotated directly (2):
- chfr (checkpoint with forkhead and ring finger domains, E3 ubiquitin protein ligase): acts upstream of or within, ISS | involved in, IBA
- nabp2 (nucleic acid binding protein 2): acts upstream of or within, ISS | involved in, IBA

Further genes annotated to more specific terms (20):
babam2, clspn, mre11, znf830, nbn, rad17, uimc1, dtl, donson, orc1, plk1, babam1, cdc6, ticrr, cdk1, brcc3, topbp1, hus1, brca1, abraxas1

GO term: mitotic G2/M transition checkpoint
A cell cycle checkpoint that detects and negatively regulates progression from G2 to M phase as part of a mitotic cell cycle.
Identifier: GO:0044818
Parent terms: is a mitotic cell cycle checkpoint signaling; is a negative regulation of G2/M transition of mitotic cell cycle
Child terms with annotated genes: mitotic G2 DNA damage checkpoint signaling (14); mitotic DNA replication checkpoint signaling (9)
